Organism: Xenopus tropicalis
Source: Alliance of Genome Resources disease annotations
Evidence codes: IEA electronic annotation

Associated genes (1):
- fgf14 (fibroblast growth factor 14): implicated via orthology, IEA based on FGF14 (Hsa)

Disease: spinocerebellar ataxia 27B
An autosomal dominant cerebellar ataxia that is characterized by the onset of gait and appendicular ataxia in adulthood, usually around age 55 (range 30 to late eighties) and has material basis in heterozygous GAA(n) trinucleotide repeat expansion in the FGF14 gene on chromosome 13q33.
Identifier: DOID:0061137
Synonyms: SCA27B; spinocerebellar ataxia 27B, late-onset; spinocerebellar ataxia type 27B
Parent terms: is a autosomal dominant cerebellar ataxia
